transcription initiation at RNA polymerase I promoter (GO:0006361)
Mus musculus, miEAA, GO Annotations indirect mature

microRNAs (28):
- mmu-miR-484
- mmu-miR-1960
- mmu-miR-362-5p
- mmu-miR-342-3p
- mmu-miR-466n-5p
- mmu-miR-466q
- mmu-miR-509-5p
- mmu-miR-210-3p
- mmu-miR-3473c
- mmu-miR-466i-5p
- mmu-miR-466d-5p
- mmu-miR-207
- mmu-miR-466l-5p
- mmu-miR-466m-5p
- mmu-miR-17-5p
- mmu-miR-669k-3p
- mmu-miR-344g-3p
- mmu-miR-544-5p
- mmu-miR-669h-3p
- mmu-miR-466k
- mmu-miR-3097-3p
- mmu-miR-669m-5p
- mmu-miR-3102-5p
- mmu-miR-377-3p
- mmu-miR-181a-5p
- mmu-miR-717
- mmu-miR-466h-5p
- mmu-miR-466j
